Organism: Homo sapiens
Source: HGNC gene groups

Members (2):
- IFFO1
- IFFO2

Gene group: Intermediate filament family orphans (IFFO)
Identifier: HGNC group 614
Parent terms: subgroup of Intermediate filaments
